Monocyte, Kidney, Renal cell carcinoma
Homo sapiens, CellMarker 2.0

Cell Ontology: CL:0000576
Papers: Holistic Characterization of Tumor Monocyte-to-Macrophage Differentiation Integrates Distinct Immune Phenotypes in Kidney Cancer. Cancer immunology research 2022 (PMID 35181780)
Tissue: Kidney
Condition: Renal cell carcinoma

Marker genes (1):
- S100A1 (S100 calcium binding protein A1): reported as S100A; experiment (PMID 35181780)
